Systemic Lupus Erythematosus 17
Homo sapiens, Rat Genome Database disease ontology annotations

An X-linked dominant autoimmune disorder characterized by onset of systemic autoinflammatory symptoms in the first decades of life. Caused by heterozygous mutation in the TLR7 gene on chromosome Xp22.

Identifier: DOID:9001314
Synonyms: SLEB17
Parent terms: is a systemic lupus erythematosus
Evidence codes: IAGP association of genotype and phenotype

Genes annotated directly (1):
- TLR7 (toll like receptor 7): IAGP from ClinVar; IAGP from OMIM; IAGP from ClinVar PMID:25741868; 1 more
